Gene list: HP_ABNORMAL_OPTIC_CHIASM_MORPHOLOGY
Species: Homo sapiens
Database: MSigDB 2026.2.Hs, Human Phenotype Ontology
Description: Abnormal optic chiasm morphology. A structural abnormality of the optic chiasm.The optic chiasm, located below the hypothalamus, is a partial crossing of the optic nerves. []
Exact source: HP:0025163

Members (10):
- ALDH1A3 (aldehyde dehydrogenase 1 family member A3)
- DIAPH1 (diaphanous related formin 1)
- DYRK1A (dual specificity tyrosine phosphorylation regulated kinase 1A)
- LETM1 (leucine zipper and EF-hand containing transmembrane protein 1)
- OPA1 (OPA1 mitochondrial dynamin like GTPase)
- OTX2 (orthodenticle homeobox 2)
- RBSN (rabenosyn, RAB effector)
- TBC1D32 (TBC1 domain family member 32)
- TRAPPC12 (trafficking protein particle complex subunit 12)
- UCHL1 (ubiquitin C-terminal hydrolase L1)
